Organism: Macaca mulatta
Source: Gene Ontology annotations
Aspect: molecular function
Evidence codes: IBA biological aspect of ancestor; IEA electronic annotation

Genes annotated directly (6):
- FIGN: enables, IBA
- FIGNL1 (fidgetin like 1): enables, IBA; IEA
- KATNA1 (katanin catalytic subunit A1): enables, IBA; IEA
- KATNAL1 (katanin catalytic subunit A1 like 1): enables, IBA; IEA
- KATNAL2 (katanin catalytic subunit A1 like 2): enables, IEA
- SPAST (spastin): enables, IEA; IBA

GO term: microtubule severing ATPase activity
Catalysis of the reaction: ATP + H2O = ADP + phosphate. Catalysis of the severing of a microtubule at a specific spot along its length, coupled to the hydrolysis of ATP.
Identifier: GO:0008568
Synonyms: ATP phosphohydrolase (tubulin-dimerizing); microtubule-severing ATPase activity
Parent terms: is a polypeptide conformation or assembly isomerase activity; is a catalytic activity, acting on a protein; is a ATP-dependent activity; is a microtubule destabilizing activity
